PMC7553275-ppat.1008851.s008.xlsx-UP aafA Genes overlap-Common To Duodenum Jejunum And Colon
Homo sapiens, Enrichr library Rummagene signatures

Study: PMC7553275
Set type: gene sets mined from supplementary tables of open-access papers
Resource: https://rummagene.com/

Labelled up (209):
ACTG1 ADM ADRB1 AEBP2 AGPAT2 AIP ALCAM ALDH1A3 ARL4C ARPC4 ATP5F1D ATP6V1A AXIN2 BAIAP2L2 BATF2 BAZ1A BCL2L1 BCL6 BHLHE41 BNIP3L CBLC CBX4 CCL22 CCSER2 CD81
CD83 CDC34 CDKN1A CDX1 CEBPB CHCHD10 CLDN1 CLIC1 CMTM3 COMTD1 COQ10B COTL1 CPEB2 CPEB4 CSNK2B CTDNEP1 CYSRT1 DNAJB6 DRAM1 DRC10 ECE1 EEIG1 EHD1 ELAVL1 EPHA2
ERLEC1 ERRFI1 ETV6 F3 FEM1B FGFBP1 FOSL1 FSTL3 GCH1 GDF15 GNB1 GNB2 GOLPH3 GPRC5C HCFC1R1 HIF1A HIGD2A HIGD2B HMGA1 HTR1D ISG20 JAG1 JUN KCNK1 KIAA1217
KRT17 LAMP1 LHFPL2 LIF LYN MAP2K1 MAP2K3 MAPRE3 METTL26 MMP25 MRPS6 MSANTD3 MT-ATP8 MUC1 MXD1 NAMPT NECAP2 NECTIN4 NEDD4L NFE2L2 NFKBIB NHERF2 NINJ1 NME3 NUAK2
OTUB1 OTUD1 OVOL1 PABPN1 PARL PARM1 PATL1 PCBP2 PDE9A PELI1 PHLDA1 PHLDA2 PICALM PIM3 PLAUR PLEK2 PLK3 PLLP PLPP2 PML PMP22 PPP1R15B PPP2CA PPP4R2 PRDM1
PRRC2C PSMA1 PTAFR PTGES PTPN12 PXDC1 R3HDM4 RAB12 RAB21 RAB5C RAB6A RAB6C RAB6D RAC1 RAC2 RANBP9 RBM7 RBPMS RELA RFLNA RGMB RHCG RNF126 RPL13 RPL36
RPLP1 RPP25 RPS17 RPS5 RPS9 RRAD RYBP SDCBP2 SEC24A SEC24B SECTM1 SELENOK SEMA7A SF3B2 SFN SLC1A5 SLC25A22 SLC30A7 SLC5A3 SLMAP SMAD2 SNX16 SPPL3 SQOR SRSF2
ST3GAL4 STARD10 STAU1 STX4 SUDS3 SULT2B1 TAPBP TBL1XR1 TGFA THBS1 TIMP1 TMED7 TMED7-TICAM2 TMEM41A TMEM41B TOP1 TPP1 TRAF1 TRAPPC6B TRIM15 TUFT1 UBE2M UBE2Z UBQLN1 UBXN1
UGCG USP14 VAMP2 VKORC1 WEE1 YWHAG ZFAND5 ZFP91 ZYX
